# ZSCAN5B (zinc finger and SCAN domain containing 5B)

Organism: Homo sapiens
Source: ChEA3 tissue library, breast
Content: genes co-expressed with the factor in samples of this tissue

Co-expressed genes (300):
KRTAP4-5, OR1A1, SALL4P6, UBBP3, LA16C-60H5.7, TMEM97P1, ASIC2, SLC4A9, KRT74, AC097523.1, RP1-159M24.1, KRT8P19, DPEP3, OR51S1, OR7A18P, AC114814.2, POM121L10P, RP11-345P4.11, IMP3P1, AC068831.12, FGFR3P1, CTD-2555K7.3, DMRTB1, DUSP8P2, SHC1P1,
IZUMO1R, RPSAP34, RP5-998G20.1, NPAP1P6, U51561.1, CICP7, RP11-20P5.2, R3HDM4, OR2P1P, ACNATP, MTND2P17, C10orf62, UGT2A2, AC093166.2, ACTL7B, GAPDHP45, ZNF555, MRPS21P2, RPSAP66, RP4-562J12.1, AC138035.3, TMEM17, NYX, SPMAP1, PEAK3,
RP1-169K13.3, CLRN2, AC002523.1, FGF6, GYG1P1, OR10H1, RP11-548K12.6, GNAT1, OR4A4P, PURA, ECM1P2, DMC1, RP11-351O2.2, ADAMTSL1, MARK2P17, IL17B, LY6L, AC013399.3, RP11-548K12.7, OR2L1P, PHOX2B, OR4B1, BMS1P8, CAPZA3, NUS1P3,
DRD3, CH507-236L23.5, RP11-963H1.1, AC062016.2, RPL34P29, TAAR2, DAGLB, RP11-420L9.2, RP11-570J4.2, KRTAP4-1, IFNA10, GLUD1P3, BCAR1P2, SLC25A36P1, AF238378.7, TNRC18P2, POU5F1P6, LHFPL1, SERPINA2, AC104131.1, GGTA2P, FATE1, IFNLR1, AC006130.4, AC111200.7,
TAS1R2, OR4G4P, RP11-335G20.7, SLAMF1, GLTPD2, FGFR3, RP11-344N17.6, PLPP4, RBM8B, RP11-959I15.1, SPATA31F2P, GAPDHP23, GPR83, OR6J1, CTRB1, RP11-395C3.1, LGI3, RP11-492D6.3, TMEM229A, AC006022.4, KRT27, RP11-6B19.3, NTSR2, RP13-672B3.5, RP11-29B11.5,
KRTAP5-5, RP11-424C20.2, POM121L4P, RP11-417B4.3, RUFY3, ZAN, GAPDHP21, KRTAP10-3, TMEM235, IGHVII-78-1, HMGB3P7, CICP19, ALG1L15P, MPC1L, KRTAP4-9, HLA-J, CBFA2T2, RP11-810H18.1, GLUD1P2, CTDP1, HIGD1AP14, GGTLC2, CST13P, RPL18AP16, RRP7A,
RP11-289K10.1, BPIFB4, CHRM2, REG1B, KIR2DL2, MMRN2, OR7A1P, MAGEA10, RP11-116B19.2, R3HDML, LCN9, SIM2, HNRNPA1P70, CDNF, AC104308.2, CCDC12, AQP2, OR2T27, SETP4, ARK2C, RP11-457I16.4, MAG, DNAJB1P1, DENND1C, MTCO1P52,
OR4A42P, SERPINH1P1, MRGPRX3, RPSAP15, AC005722.4, RP11-536P16.5, GATA2, IL3, SFPQP1, AC104532.2, TRIM24, RP11-404G16.2, ADAD1, DUSP8P1, RP11-1360M22.2, TEX55, GRAMD4P6, ZNF415, NR1H3, OPN4, PDE4C, PRSS36, CAPN14, CCN6, GLT6D1,
ATOH7, OR6C1, AC010240.3, TOMM40L, SSTR4, MUC17, RIBC1, PRAMEF15, RP11-368P15.1, ATP4A, RFKP2, DNM1P31, HNRNPA1P39, CD2, GOLGA2P4, CRLF2, FKBP11, RP11-356C4.6, AL022345.10, PGA5, IGHVII-53-1, CTC-295J13.3, GAPDHP48, IGKV2D-18, HMGN1P2,
TTBK1, OR2L2, NKX2-3, SIGLEC12, ULBP2, RPS26P4, OR2A7, AC005336.5, PTP4A1P3, RP13-93L13.2, SNX18P9, RP11-24M17.5, CACTIN, LIPM, MNX1, POU2F3, MROH7-TTC4, RBM22P6, CNNM1, ZMYND15, AF196972.4, VRTN, OR8G1, TACC3, RPP25L,
BTBD10P1, NF1P12, CTD-2200P10.1, FOXP3, AQP6, AC009518.2, DMRTA2, NR2F1, RP11-1109M24.13, RP11-267M23.6, SSX6P, RP11-146E13.5, TRIM49D2, MROH4P, KCNT2, NKX2-6, KIF4CP, HLA-H, CDH12, SF3B5, RP11-791G16.4, ZNF274, EXOC7P1, OTOF, RP11-72I8.2,
HYPK, DEFA5, ZSCAN20, GABRA3, DXO, SLC36A3, BEST1, PRAMEF22, SMAD4, RP11-409K20.7, CLUHP3, ZFYVE21, GBX2, CTD-2160D9.1, RP13-444K19.1, MYLKP1, MTCO2P9, OR51H2P, KCNK12, OR7E158P, ST6GAL2, MESP2, SSTR5, IQCC, OR52B6
